# KN-62 CTD 00002580

Organism: Homo sapiens
Source: Enrichr library DSigDB
Set type: genes related to a drug: targets, kinase assay hits, perturbation signatures and literature links
Resource: http://tanlab.ucdenver.edu/DSigDB/DSigDBv1.0/

Genes (16):
- CHRNA7 (cholinergic receptor nicotinic alpha 7 subunit)
- MAPK3 (mitogen-activated protein kinase 3)
- ATAD5 (ATPase family AAA domain containing 5)
- MAPK1 (mitogen-activated protein kinase 1)
- TDP1 (tyrosyl-DNA phosphodiesterase 1)
- PPP1CA (protein phosphatase 1 catalytic subunit alpha)
- ENPP2 (ectonucleotide pyrophosphatase/phosphodiesterase 2)
- ITGAM (integrin subunit alpha M)
- VCAM1 (vascular cell adhesion molecule 1)
- CAMK2G (calcium/calmodulin dependent protein kinase II gamma)
- IL2 (interleukin 2)
- P2RX7 (purinergic receptor P2X 7)
- CHRNA5 (cholinergic receptor nicotinic alpha 5 subunit)
- IL1B (interleukin 1 beta)
- BIRC3 (baculoviral IAP repeat containing 3)
- FOS (Fos proto-oncogene, AP-1 transcription factor subunit)
